# Crebbp (CREB binding protein)

Organism: Mus musculus
Source: TFLink, small-scale evidence

Targets (42):
- Nfyb (nuclear transcription factor-Y beta): chromatin immunoprecipitation assay, inferred by curator [GTRD, TRRUST]; PMID 8706809, 29087512, 27924024
- Fth1 (ferritin heavy polypeptide 1): chromatin immunoprecipitation assay, inferred by curator [GTRD, TRRUST]; PMID 10066817, 29087512, 27924024
- Krt16 (keratin 16): inferred by curator [TRRUST]; PMID 29087512, 12954631
- Myh1 (myosin, heavy polypeptide 1, skeletal muscle, adult): inferred by curator [TRRUST]; PMID 17210568, 29087512
- Hmox1 (heme oxygenase 1): chromatin immunoprecipitation assay, inferred by curator [GTRD, TRRUST]; PMID 17313370, 29087512, 27924024
- Rs1 (retinoschisis (X-linked, juvenile) 1 (human)): inferred by curator [TRRUST]; PMID 18927113, 29087512
- Crx (cone-rod homeobox): inferred by curator [TRRUST]; PMID 29087512, 10708567
- Grip1 (glutamate receptor interacting protein 1): inferred by curator [TRRUST]; PMID 29087512, 14966289
- Nfya (nuclear transcription factor-Y alpha): chromatin immunoprecipitation assay, inferred by curator [GTRD, TRRUST]; PMID 8706809, 29087512, 27924024
- Il6 (interleukin 6): chromatin immunoprecipitation assay, inferred by curator [GTRD, TRRUST]; PMID 20351184, 10542243, 29087512, 27924024
- Ncoa2 (nuclear receptor coactivator 2): chromatin immunoprecipitation assay, inferred by curator [GTRD, TRRUST]; PMID 29087512, 27924024, 14966289
- Crebbp (CREB binding protein): inferred by curator [TRRUST]; PMID 29087512, 14670297
- Per1 (period circadian clock 1): chromatin immunoprecipitation assay, inferred by curator [GTRD, TRRUST]; PMID 29087512, 27924024, 20930143
- Clock (clock circadian regulator): chromatin immunoprecipitation assay, inferred by curator [GTRD, TRRUST]; PMID 29087512, 27924024, 14645221
- Foxp3 (forkhead box P3): inferred by curator [TRRUST]; PMID 25154413, 29087512
- Spib (Spi-B transcription factor (Spi-1/PU.1 related)): inferred by curator [TRRUST]; PMID 29087512, 11864910
- Hgf (hepatocyte growth factor): chromatin immunoprecipitation assay, inferred by curator [GTRD, TRRUST]; PMID 20852387, 29087512, 27924024
- Med1 (mediator complex subunit 1): chromatin immunoprecipitation assay, inferred by curator [GTRD, TRRUST]; PMID 29087512, 27924024, 17641689
- Sst (somatostatin): inferred by curator [TRRUST]; PMID 11689682, 29087512
- Tnf (tumor necrosis factor): inferred by curator [TRRUST]; PMID 12509451, 10760264, 29087512
- Gh (growth hormone): chromatin immunoprecipitation assay, inferred by curator [GTRD, TRRUST]; PMID 22890843, 29087512, 27924024
- Npas2 (neuronal PAS domain protein 2): inferred by curator [TRRUST]; PMID 29087512, 14645221
- Cryab (crystallin, alpha B): inferred by curator [TRRUST]; PMID 11943779, 29087512
- Socs3 (suppressor of cytokine signaling 3): chromatin immunoprecipitation assay, inferred by curator [GTRD, TRRUST]; PMID 27924024, 29087512, 18571793, 17947670
- F7 (coagulation factor VII): inferred by curator [TRRUST]; PMID 29087512, 19996301
- Fos (Fos proto-oncogene, AP-1 transcription factor subunit): chromatin immunoprecipitation assay, inferred by curator [GTRD, TRRUST]; PMID 11083868, 29087512, 27924024
- Cyp11a1 (cytochrome P450, family 11, subfamily a, polypeptide 1): inferred by curator [TRRUST]; PMID 12101186, 29087512
- Ldha (lactate dehydrogenase A): chromatin immunoprecipitation assay, inferred by curator [GTRD, TRRUST]; PMID 9632793, 29087512, 27924024
- Fosb (Fos B proto-oncogene, AP-1 transcription factor subunit): inferred by curator [TRRUST]; PMID 16380431, 29087512
- Cripto (cripto, EGF-CFC family member): inferred by curator [TRRUST]; PMID 19651603, 29087512
- Star (steroidogenic acute regulatory protein): inferred by curator [TRRUST]; PMID 15026184, 29087512
- Birc5 (baculoviral IAP repeat-containing 5): chromatin immunoprecipitation assay, inferred by curator [GTRD, TRRUST]; PMID 29087512, 15782138, 27924024
- Bcl2 (B cell leukemia/lymphoma 2): chromatin immunoprecipitation assay, inferred by curator [GTRD, TRRUST]; PMID 29087512, 27924024, 16982684
- Nfkb1 (nuclear factor of kappa light polypeptide gene enhancer in B cells 1, p105): chromatin immunoprecipitation assay, inferred by curator [GTRD, TRRUST]; PMID 11463834, 29087512, 27924024
- Mt1 (metallothionein 1): chromatin immunoprecipitation assay, inferred by curator [GTRD, TRRUST]; PMID 18458062, 29087512, 27924024
- Trp53 (transformation related protein 53): chromatin immunoprecipitation assay, inferred by curator [GTRD, TRRUST]; PMID 19220000, 29087512, 15154850, 27924024
- Alx1 (ALX homeobox 1): inferred by curator [TRRUST]; PMID 12929931, 29087512
- Hinfp (histone H4 transcription factor): chromatin immunoprecipitation assay, inferred by curator [GTRD, TRRUST]; PMID 17826007, 29087512, 27924024
- Ep300 (E1A binding protein p300): chromatin immunoprecipitation assay, inferred by curator [GTRD, TRRUST]; PMID 29087512, 15154850, 27924024
- Ifnb1 (interferon beta 1, fibroblast): inferred by curator [TRRUST]; PMID 29087512, 20660350
- Setdb1 (SET domain, bifurcated 1): inferred by curator [TRRUST]; PMID 18319327, 29087512
- Esr1 (estrogen receptor 1 (alpha)): inferred by curator [TRRUST]; PMID 21191649, 29087512
